# Melanoma of soft tissue ORPHA:97338

Organism: Homo sapiens
Source: Enrichr library Orphanet Augmented 2021
Set type: genes associated with a disease
Resource: http://www.orphadata.org/

Genes (103):
ANKRD49, ATF1, BCLAF1, BORA, C3orf38, CAPZA1, CBLL1, CCDC59, CEP135, CHD1, CREB1, CTDSPL2, CWC22, DBF4, DBR1, DCK, DCP2, DDX20, DDX3X, DEK, DHX15, EED, EWSR1, EXOSC9, FAM76B,
FUBP1, G2E3, GABPA, GTF2E1, HNRNPC, HNRNPH1, HNRNPK, HNRNPR, ING3, IQCB1, KIF20B, LBR, LSM14A, MARCHF7, METTL4, MIS12, MIS18BP1, MOB1A, MTF2, MYNN, NEDD1, NOL11, NUP107, NUP160, NUP50,
NUP54, OBI1, PNRC2, POC5, PPP4R3A, PPWD1, PRPF40A, PTBP3, R3HCC1L, RBM12, RBM27, RBMX, RNF138, RNF2, RPAP3, SASS6, SENP1, SF3B1, SINHCAF, SMNDC1, SP3, SP4, SRSF10, SRSF3, SRSF7,
STK26, SUZ12, TAF1A, TDG, TFAM, TGS1, THAP1, TMPO, TMX1, TOPORS, TRA2B, TRMT13, USP1, VRK1, WAPL, XRN2, ZBTB1, ZBTB2, ZBTB24, ZCCHC10, ZNF107, ZNF143, ZNF180, ZNF207, ZNF267,
ZNF845, ZNF92, ZUP1
